Organism: Homo sapiens
Source: ChEA3 tissue library, circulatory
Content: genes co-expressed with the factor in samples of this tissue

Co-expressed genes (300):
KLRD1, CYB5R4, LHFPL5, MARCHF1, GPR155, SERPINA10, B4GALNT2, PHC3, RP11-153M7.3, KLF8, DDHD1, HELB, EYS, AC092881.1, AC073333.1, ADGRE2, PFN1P2, MBD5, TIGD1, BLOC1S6, ZNF233, SPATA6L, AP3B2, TET2, GPR18,
CD38, GOLGA2P5, RPAP2, CLEC4E, IGFL4, POU5F2, NXNL2, TMEM45A, REL, KCNJ13, TPH2, UTS2B, ZNF37A, AKR1B15, NUDT16L2P, PARP15, OLA1P3, EPPIN, TRAPPC3L, TEX9, CDKL5, GLB1L3, TMC2, ATP10B, ACSM2A,
CARINH, ERVW-1, RP11-226E21.4, RP11-484L7.2, ZC3H11D, NPAP1, DLEU1, TTC34, CC2D2B, N4BP2L2, BMS1P1, PCDHA4, AL023806.1, RP11-646I6.3, ANKRD36BP2, STK3, TEX35, CFL1P1, UBN2, FGF13, CCDC125, HLA-L, ZNF670-ZNF695, FAM241A, CLN5,
RP11-157K17.5, CSF1R, ASB4, CCDC30, NAIP, VMP1, MKLN1, CFAP69, ZBTB25, RP11-308D16.2, FAM151B, ZNF154, DYNAP, ACSM2B, NOTCH2NLA, PDE6A, CYSLTR1, ZNF439, ASPA, DELEC1, ZNF506, ARID1B, ATXN7, CTD-2554C21.2, CCDC171,
NOPCHAP1, NEDD4, GPR34, UNC80, CTD-2311M21.2, RP11-124L9.2, ZDHHC15, RP11-504P24.3, RP11-455G16.1, FTO, ANKRD20A19P, RP11-386I23.1, ZBTB37, STK33, ZNF37BP, SCART1, PGBD2, INTS6, KMT2C, GRK3, APOL4, ALG13, MAGI2, RP11-33B1.1, KDM7A,
FAM47E, ADAM32, KIAA2012, KYNU, SCAF11, RP11-453N18.1, GALR1, SMG1, DMTF1, ODF2L, C4BPB, AGO3, SYT15, SPDYE5, WDFY2, CCDC148, GCSAML, LRRTM2, HTN1, GPRIN3, MTRFR, ADH4, PUS7L, REV3L, OMG,
GLIPR1L2, C4orf36, AP000769.1, RP11-1023L17.1, ZNRF2, GADL1, L2HGDH, WDPCP, SHPRH, MPEG1, AL136097.1, NUFIP2, EFCAB13, SREK1, ZNF280D, ZNF445, NCKAP1L, MYO1F, SMAD2, OPRM1, RBMS1, MAK, APOL6, LPP, ATP8B4,
ANKLE1, CCDC122, IKZF3, POLR1HASP, KPNA5, SHOC1, ZNF529, ZNF546, CYP46A1, BRWD1, HLA-DQA1, SULT1C5P, ZNF480, HECTD2, RP11-9J18.1, ARHGAP15, INO80D, ATXN3, LASP1NB, MAP3K2, CAPS2, SPEF2, ZNF44, VNN3P, NFAT5,
MPV17L, FAR2P2, SHISA9, PATE4, ZNF708, AL354822.1, RCOR3, FMN1, SFT2D2, USF3, ACSBG1, TSHZ2, MORC4, AP002962.1, ZNF440, MUC20, DPY19L2P2, RP11-749H20.3, ZBTB20, ZSCAN30, ADAM28, KRABD5, KANSL1L, ABO, MIPOL1,
SYCP1, CCDC102B, GRIA1, KIAA0825, NPIPB4, LYST, PTEN, RP11-497H16.7, OR11A1, SLC35A3, ORC4, SSBP2, ZNF562, MYSM1, CCDC200, DMXL2, KCNV1, CFLAR, KCNB1, SYN3, LINC02898, EFHC1, AC008072.1, GOLGA2P11, ZNF788P,
ZNF655, LECT2, ATAD2B, ARHGEF6, CYB5R5, ANKRD10, ZFYVE16, ZBTB44, ZFP14, MAF, DGKH, TAS2R30, WFDC1, FMO5, CD302, TAS2R18P, ZNF431, TAS2R64P, TBC1D8B, XRCC2, MBNL3, RP11-203I2.2, BMP2K, CATSPER2, BAZ2B,
CHP2, OPHN1, RP11-351O1.4, ABHD12B, GPATCH2L, ZNF814, SLC25A36, TET1, KIAA1328, EFCAB5, PPP5D1P, TBL1XR1, ZNF774, SLC71A3P, SZT2, JAK2, RGMA, CRLF3, MTO1, RP11-605P22.1, POU2F1, ZNF347, CLEC7A, ZNF207, TCEANC2

Transcription factor: ZEB2 (zinc finger E-box binding homeobox 2)
